response to norepinephrine
Mus musculus, Gene Ontology annotations

Any process that results in a change in state or activity of a cell or an organism (in terms of movement, secretion, enzyme production, gene expression, etc.) as a result of a norepinephrine stimulus. Norepinephrine is a catecholamine that has the formula C8H11NO3; it acts as a hormone, and as a neurotransmitter in most of the sympathetic nervous system.

Identifier: GO:0071873
Synonyms: response to noradrenaline stimulus; response to norepinephrine stimulus
Parent terms: is a response to catecholamine
Child terms with annotated genes: cellular response to norepinephrine stimulus (3)
Aspect: biological process
Evidence codes: IEA electronic annotation; ISO sequence orthology

Genes annotated directly (2):
- Nr1h4 (nuclear receptor subfamily 1, group H, member 4): involved in, ISO
- Prkd1 (protein kinase D1): involved in, ISO; IEA

Further genes annotated to more specific terms (2):
- App (amyloid beta precursor protein)
- Aplp1 (amyloid beta precursor like protein 1)
